Organism: Homo sapiens
Source: Gene Ontology annotations
Aspect: molecular function
Evidence codes: IBA biological aspect of ancestor; IDA direct assay; IEA electronic annotation; IPI physical interaction; ISS sequence or structural similarity

Genes annotated directly (10):
- ANKRD2 (ankyrin repeat domain 2): enables, IPI with AKT2 PMID:21737686; IEA
- APPL1 (adaptor protein, phosphotyrosine interacting with PH domain and leucine zipper 1): enables, IPI with UniProtKB:P47197 PMID:17848569; IBA
- ARRB2 (arrestin beta 2): enables, IEA
- BCL10 (BCL10 immune signaling adaptor): enables, IPI with AKT1 PMID:16280327; IBA
- CCDC88A (coiled-coil and HOOK domain protein 88A): enables, IPI with AKT1 PMID:16139227; IEA
- PDE3B (phosphodiesterase 3B): enables, ISS
- PINK1: enables, IDA PMID:21177249
- RARA (retinoic acid receptor alpha): enables, IPI with AKT1 PMID:16417524
- SRSF5 (serine and arginine rich splicing factor 5): enables, IEA
- TRAF6 (TNF receptor associated factor 6): enables, IPI with AKT3 PMID:19713527

GO term: protein kinase B binding
Binding to protein kinase B, an intracellular kinase that is important in regulating glucose metabolism.
Identifier: GO:0043422
Synonyms: Akt binding; PKB binding
Parent terms: is a protein kinase binding
